Transcription factor: TIGD4 (tigger transposable element derived 4)
Species: Homo sapiens
Database: ChEA3 tissue library, colon
Content: genes co-expressed with the factor in samples of this tissue

Co-expressed genes (300):
RP11-54F2.1, PIH1D2, VTI1BP2, ZNF214, HPS3, AC018880.1, RP11-266L9.4, DUX4, MAN1A2P1, FSCB, RP4-801G22.2, AC012354.8, OR56A4, OR4K15, OR4P1P, RP11-145A3.4, PRELID3BP5, TPT1P1, RP11-960H2.1, RP11-140I16.2, RP11-552J9.9, CTD-2557P19.4, DEFA9P, CYP2T3P, AC144838.3,
AC136352.2, AC013467.1, DEFB123, FTLP19, SNRPGP10, AC009541.1, AC092646.1, OR10B1P, ATP1B3P1, SRIP3, AC068538.2, RP11-451O13.1, OR4N5, BOLA3P2, TUBB8P10, CSNK1A1P3, FHP1, MIOXP1, RP1-102G20.4, MICOS10P2, C1QBPP1, OR4A21P, RP13-13A3.1, RP11-780M14.1, SEC11B,
OR2T33, CIR1P1, RP11-583F24.5, KRT18P8, DAP3P1, RP11-231I13.2, TUBAP1, SPO11, WBP1LP1, SFTPC, RPS20P21, RWDD2B, CTD-2528L19.3, KHDC1P1, RP11-294C11.8, CH17-60O17.4, ZNF859P, RP11-1110J8.1, RP11-744H18.1, RP11-90D4.4, RP11-101E19.8, GABRG1, LONRF2P2, IGHV1OR15-6, CTC-523E23.10,
CCT4P2, HSPE1P2, RP4-725G10.3, RP11-315D16.2, IGKV1D-22, OR6K1P, RP11-347H15.5, DASS-161H22.6, RP11-262D11.2, RP11-374M1.10, NEK2P4, AC092638.1, RPL17P43, TRBV11-3, OR7E125P, HNRNPA1P1, AK4P6, SFTPA1, TAS2R5, AL161905.1, AC019185.2, WDSUB1, RPL12P6, NPM1P17, CH17-128G5.1,
FKBP4P6, RP4-796I17.5, RP11-27M5.1, ZNF603P, HMGCLL1, COX5BP6, RP11-351I21.6, RPS15AP24, RP11-211N8.6, ABCG4, HYAL3, CIAO2AP2, VDAC1P2, CTC-493P15.2, BORA, IPMKP1, COMMD8, TRBV11-1, CH17-262O2.1, OR2AT1P, FTLP8, METTL18, RPL31P58, NHP2P2, IGLV11-55,
FMO6P, HSPE1P8, RP11-521A24.1, GGT2P, OPN4, RP11-554D14.4, MAG, RP11-104C4.6, RP11-486O13.5, RP11-588L15.1, RP11-56M3.1, ZNF729, POLR3B, RP11-248J23.7, TMEFF2, KLKP1, AC016734.2, IMMP1L, CLPS, RP1-144F13.4, RP11-244F12.1, KRT35, RP11-201K10.3, WFDC6, C3orf49,
CTD-2315A10.2, PHOX2A, ARL6IP6, TPM3P2, RAD51B, DUS4L, RP11-293A21.2, MEP1AP4, NHLRC1, TRDV1, KRT16P6, SF3A3P2, RP11-1109M24.14, EEF1E1, IGSF11, PIERCE2, POLR2D, FNDC8, SCGB3A1, ZNF287, OR7E59P, CTTN, KLF2P2, AL022578.1, PEX3,
CLK2P1, RP11-548K12.1, RSL24D1P9, AC007908.1, DCUN1D1, BMPR1AP1, FTH1P11, KHDC1, GGTLC2, RP11-474G23.1, MTCO1P46, CCKAR, CEBPE, OR7E55P, ANKRD35, VTI1BP1, NDC1, AC007790.4, TIMM8A, NPAP1P4, FO538757.2, ZNF30, AC007389.2, WDR88, POU2F3,
MAGOHB, CNGB3, RP11-312J18.5, MRPL36, KRTAP13-2, AADACL3, RP11-384B12.2, SERBP1P6, RP11-371E8.4, AC087163.2, HSPA9, KRT18P2, SERPINH1P1, NOL11, FTLP10, KRT18P45, IGHV1-68, ZNF613, IGSF1, RP11-19G24.1, GGT4P, HENMT1, RP11-204C16.4, ALG1L1P, DAP3P2,
PPIAP13, ORC3, IL13, AC105052.1, HDAC8, MEAF6, PCMTD1P3, POLR2K, METTL5, RP11-257K9.8, ADH5P4, FTLP15, HDAC2, SUB1P1, CENPS-CORT, METTL27, RPA3, PHF20, ST13P10, SDAD1, RBPJP6, HNRNPA1P13, AC009948.7, ISCA1, C2orf76,
METTL14, C11orf98, RPL7P29, CTD-2290C23.2, GPHN, GNGT1, ACTL6A, VPS29, TIMCCP1, SVIP, AK4P1, COX11, MRPS10, IGHVII-26-2, RP11-570P14.1, SPANXB1, ZAR1, CMTM5, HDGFP1, OSGEPL1, CBX3P2, RPS3AP4, SERBP1P1, MIX23, RP11-45H22.1,
HNRNPA1P55, FRG1JP, RP11-340I6.6, AP000705.8, SEPHS1P1, NAP1L1P2, HNRNPA1P61, UBQLN3, PABPN1L, NPAS1, OGFOD1, TTC17, TATDN3, HNRNPA1P37, PRPF40A, FAM194C, RWDD4P1, RP11-637O19.3, DAMA-236L13.20, SDHAF4, PARD6A, KIF9, RPS26, AL138479.3, RP11-357G3.1
